# GAGAGGC

Organism: Gallus gallus
Source: miEAA, miRBase Seed family mature

microRNAs (2):
gga-miR-1773-3p, gga-miR-1642
